amyotrophic lateral sclerosis type 26
Homo sapiens, Rat Genome Database disease ontology annotations

An amyotrophic lateral sclerosis that is characterized by adult onset of upper and low motor neuron disease causing bulbar dysfunction and limb weakness and that has material basis in heterozygous mutation in the TIA1 gene on chromosome 2p13.

Identifier: DOID:0081380
Synonyms: ALS26; amyotrophic lateral sclerosis 26; amyotrophic lateral sclerosis-26 with or without frontotemporal dementia
Parent terms: is a autosomal dominant disease; is a amyotrophic lateral sclerosis
Evidence codes: IAGP association of genotype and phenotype

Genes annotated directly (1):
- TIA1 (TIA1 cytotoxic granule associated RNA binding protein): IAGP from OMIM; IAGP from ClinVar PMID:25741868; IAGP from ClinVar PMID:28492532
